Organism: Homo sapiens
Source: Harmonizome dataset CTD Gene-Disease Associations
Set type: disease
Association: gene-disease associations by manual literature curation
Measurement: association by literature curation

Genes (517):
PARK7, SLC6A3, MAPT, INSR, PARK16, ABCB1, MAOA, MAOB, FGB, SNCA, NGF, CYP2E1, GAK, HGF, POR, CP, HMOX1, IL6, RPL14, EDN1, MAG, PINK1, DRD1, DRD2, FBP1,
RPL6, SERPINA4, ATP13A2, SOD1, SOD2, HSPA1A, HLA-DRA, PRKN, LRRK2, TALDO1, TNF, GSTA4, IGF1R, CHP1, HFE, BDNF, GSTP1, HSPA9, UPP1, MAP3K5, NQO1, VPS35, GBA1, GPD2, DDIT4,
RPL23A, INS, RPS8, BST1, AIF1, IGF2, SLC30A10, GSTM1, DDC, KCNJ4, SLC18A2, GPX1, GDNF, CYP2D6, GFAP, IGF2R, CAT, BAX, TH, NOS2, PRL, EGR1, MAPK3, BCL2, MAPK1,
JUN, FOS, NFE2L2, CASP3, NFKB1, CYP1A2, IFNG, COMT, DRD3, IL1B, RELA, ALB, TP53, AKT1, CASP9, FAS, SLC22A2, HSPA5, CREB1, GSK3B, ACHE, GSR, VEGFA, CASP7, PRKCD,
MTOR, GSTT1, CCND1, MYC, MAPK8, CYCS, PTGS2, GRIN1, TGFB1, GPT, IGF1, IL10, DDIT3, APP, PPARG, CCL2, CYP1A1, ADORA2A, BCL2L1, LEP, DUSP1, CYP3A4, TAC1, GSTA1, CD36,
NFKBIA, CTNNB1, MMP9, ESR1, PENK, AGT, DBH, NOS3, JUNB, SCD, CCL5, IL2, AIFM1, FOSB, CCNB2, ERN1, MAPK9, CDKN1A, F2, FASLG, ACO2, NOS1, NR4A1, RAF1, FN1,
ODC1, BNIP3, GCLC, SERPINE1, CTSB, GADD45A, FASN, MMP2, LPL, CYP2C9, NR3C1, MAP2K1, GNAI2, POMC, GOT1, CCNB1, COL1A1, GRIN2B, MPO, GJA1, CASP12, CALM1, NPY, PRKAA1, SREBF1,
AR, PPARGC1A, ALDH1A1, NUPR1, XBP1, E2F1, PRKCA, KCNJ6, GABRA1, RGS2, HSPB1, TIMP3, DRD4, SLC1A2, GMFB, TIMP2, BID, PRDX6, G6PD, GRIA2, EIF2AK3, GH1, PPARA, AKT2, CASP1,
MBP, PARP1, PCNA, PPP1R1B, CEBPB, CTSL, ACO1, ATF3, HIF1A, EGFR, RTN4, SIRT1, PDYN, NCF1, PRNP, JUND, PDE5A, CXCL8, SLC6A2, ICAM1, HSPA8, PKM, NEFH, PTGS1, GAD1,
BBC3, GAPDH, HTR2B, PON1, BAD, RPS6KB1, SQSTM1, CXCL2, SLC1A3, SPP1, UBC, FTH1, GCLM, NAMPT, CRH, BCHE, GRIA1, RRM2, TFRC, HRAS, ZFP36, MCL1, MAPK14, XIAP, EN1,
PPP1R15A, GRM5, TGFB2, GPNMB, CASP8, IRS2, BIRC3, ABCG2, IL1R1, ADORA1, TACC3, EEF1A1, TNFSF10, SRC, ENO1, LHB, ATP5F1B, GSTM3, SLC2A1, ATF4, CALR, ATM, ACADS, PLA2G4A, CDKN3,
PRKCE, APLP2, CIRBP, GSTA2, APOA1, HTR1A, ALPP, CDC20, S100A4, APOE, NTRK2, PDE4B, BECN1, BIRC5, CYP7A1, ATP5F1A, FGF2, ALDH2, PIGC, PRDX1, IL1A, FTL, DNMT1, GRIN2A, NDUFS4,
PSEN1, ELK1, GRM1, RELB, MT2A, GPX3, NGFR, PRLR, ACSL5, NR4A2, CDK1, VCAM1, PGF, HTR3A, PRDX2, CXCR4, TJP1, TRIB3, CXCL1, MKI67, IGFBP1, GNRH1, HTR2C, CDC42, NCF2,
SP1, UCHL1, LTF, CASP2, ACTB, CYP2B6, HSPA4, CHST1, TF, TXN2, HSPH1, FGF1, BUB1B, CYP2C19, FADD, TLR4, UCP2, PNOC, KIF20A, S100A8, SERPINA1, CXCL5, XDH, BIN1, GPX2,
APAF1, ATP1A1, NR1I2, MDM4, S100A6, SDC2, SLC6A4, UGT1A1, GADD45B, KCNH2, SLC7A11, BCL2L11, ATF2, CCNA1, CAPN1, TXN, GPC1, ASPM, ANGPTL4, ARG2, DNAJB9, FOXM1, ITGAM, MT1A, GABRG2,
ACOX1, MGST1, AURKA, RB1, CDH1, SLC2A4, CDKN1C, AHR, BAK1, GCH1, CXCL10, FBXO32, ALPL, TNFRSF1A, GSTM2, CYP19A1, FKBP5, PDIA3, ALPI, SLC1A1, ARC, GSTA3, DAD1, NFKBIB, ALAD,
IKBKB, FSHB, CCND2, CCL3, IL12A, HSPD1, PDK4, CDC25A, MMP1, CCN2, KCNJ3, STAT3, HMGCS1, ID2, TXNRD1, CPT1A, IL5, EPHX1, RPS6, CAV1, CDK2, SCARB1, CD14, SIRT2, IL12B,
MT3, CD38, CSF2, ACADL, HTR6, PSMC5, VIM, CLU, MMP3, GAP43, HSD17B4, TNFAIP3, FST, RET, COX7A2L, CA2, STMN1, NFAT5, TRIP13, HSP90AA1, UBE2D2, SLC11A2, DHCR24, CX3CR1, MAPK12,
ADM, FGF9, CDCA8, ACLY, CYBB, HSF1, ADIPOQ, CYC1, HEPH, DIABLO, KLHL24, NFIB, ABCC2, ACACA, APOB, ABCC1, GSTA5, MDM2, BIRC2, TTK, ASNS, BTG1, PARM1, PRKCH, CEBPA,
ALDOA, EIF4G2, SRXN1, IGFBP3, SLC1A5, NEK2, ADRB2, APBB1, ANXA1, CHRM2, B2M, IL4, ABCA1, UBE2C, RACGAP1, LDLR, UGT2B17, E2F8, WT1, RAD51AP1, THRA, SLC22A1, HSPA1B, GPX4, CHRM1,
APLP1, STRBP, ACP5, EIF5, FKBP4, ANKRD37, DNAJB1, PBK, ITGB2, COX5B, LITAF, SGK1, TK1, CCNE2, EIF2A, EFNA1, SDC4

Gene list: Parkinson Disease
A synucleinopathy that has_material_basis_in degeneration of the central nervous system that often impairs motor skills, speech, and other functions. (Human Disease Ontology, DOID_14330)
Link: http://ctdbase.org/detail.go?type=disease&acc=MESH:D010300
